Organism: Homo sapiens
Source: MSigDB 2026.2.Hs, GO biological process

Members (36):
APC BBS4 BICD1 C2CD3 CCDC14 CEP131 CEP192 CEP250 CEP350 CEP72 CEP78 CEP83 CSNK1D DCTN2 DISC1 GOLGB1 GSK3B HOOK3 KIAA0753 LRRC45 MARK4 NSFL1C NUDCD3 NUMA1 NUP62
PARD6A PCM1 PIBF1 RAB11A RAB11FIP3 SNX10 SPAG5 STIL STK3 TRIM69 UBXN2B

Gene set: GOBP_PROTEIN_LOCALIZATION_TO_MICROTUBULE_ORGANIZING_CENTER
protein localization to microtubule organizing center
Exact source: GO:1905508
